Disease: primary ovarian insufficiency 2B
Species: Rattus norvegicus
Database: Alliance of Genome Resources disease annotations
Description: A primary ovarian insufficiency that has material basis in mutation in the POF1B gene.
Identifier: DOID:0080859
Synonyms: POF1B-related condition; POF2B; premature ovarian failure 2B
Parent terms: is a X-linked recessive disease; is a primary ovarian insufficiency
Evidence codes: IEA electronic annotation

Associated genes (1):
- Pof1b (POF1B, actin binding protein): implicated via orthology, IEA based on POF1B (Hsa)
